# Kinome_528

Organism: Homo sapiens
Source: DSigDB
Evidence: kinase inhibitor profiling, Roche panel

Targets (11):
- BLK (BLK proto-oncogene, Src family tyrosine kinase): Ki 12.5893 nM
- FLT1 (fms related receptor tyrosine kinase 1): Ki 1.58489 nM
- AURKA (aurora kinase A): Ki 1.99526 nM
- AXL (AXL receptor tyrosine kinase): Ki 10.0 nM
- RET (ret proto-oncogene): Ki 3.16228 nM
- FGFR1 (fibroblast growth factor receptor 1): Ki 12.5893 nM
- NTRK3 (neurotrophic receptor tyrosine kinase 3): Ki 12.5893 nM
- MET (MET proto-oncogene, receptor tyrosine kinase): Ki 12.5893 nM
- LCK (LCK proto-oncogene, Src family tyrosine kinase): Ki 7.94328 nM
- LYN (LYN proto-oncogene, Src family tyrosine kinase): Ki 10.0 nM
- ITK (IL2 inducible T cell kinase): Ki 5.01187 nM
